# Sepsis

Organism: Homo sapiens
Source: Enrichr library PhenGenI Association 2021
Set type: genes mapped to variants associated with a trait
Resource: https://www.ncbi.nlm.nih.gov/gap/phegeni

Genes (24):
GAK, LINC00887, TPT1P13, RPS20P32, R3HDM2P2, GRIK2, FER, LPP, RPS18P12, SNRPFP3, HRH1, CRISPLD2, SRSF1P1, MGC12916, ITGA9, SOX5, RPL3P12, RPL7L1P4, VPS13A, RPS27P22, RPE65, RNU7-34P, USP12, ITGA9-AS1
